RNF5 (Homo sapiens): relations recorded in curated interaction databases

RNF5 interacts with ABHD16A (BIND/IntAct/BioGRID/HPRD) [PMID 14667819, 25416956, 32296183]; ADCK2 (IntAct/BioGRID) [PMID 32707033]; ADRB2 (BioGRID) [PMID 23798571]; AGPAT2 (BioGRID) [PMID 33961781]; AMFR (BioGRID) [PMID 18216283, 35961308]; ARL6IP1 (IntAct/BioGRID) [PMID 32296183]; ARL6IP6 (BioGRID) [PMID 33961781]; ATL3 (IntAct/BioGRID) [PMID 26496610]; BAG6 (BioGRID) [PMID 24981174]; BCAP31 (IntAct/BioGRID) [PMID 18555783, 34272738]; BRI3BP (BioGRID) [PMID 32614325, 33961781]; CA2 (BioGRID) [PMID 32614325]; CCDC47 (BioGRID) [PMID 35271311]; CCNF (BioGRID) [PMID 36114006]; CFTR (IntAct/BioGRID/HPRD) [PMID 16901789, 19269966, 21594788, 26618866, 36012204]; CHRND (BioGRID) [PMID 33961781]; CLN6 (IntAct/BioGRID) [PMID 30177828, 32614325]; CTSB (BioGRID) [PMID 34709727]; CTSL (BioGRID) [PMID 34709727]; CTSS (BioGRID) [PMID 34709727]; CYB561 (IntAct/BioGRID) [PMID 25416956]; CYB561A3 (IntAct/BioGRID) [PMID 25416956, 32296183]; DERL1 (IntAct/BioGRID/HPRD) [PMID 16901789, 21594788, 24019521, 36074076]; DERL2 (BioGRID) [PMID 36074076]; DGAT2L6 (IntAct/BioGRID) [PMID 32296183].
RNF5 interacts with DNAJB12 (BioGRID) [PMID 34272738]; DNAJC7 (IntAct/BioGRID) [PMID 26496610]; EDEM1 (BioGRID) [PMID 32423001]; EGLN3 (BioGRID) [PMID 26972000]; EPHA3 (BioGRID) [PMID 36656913]; EPHA4 (BioGRID) [PMID 36656913]; ERLIN1 (BioGRID) [PMID 32614325]; ERLIN2 (BioGRID) [PMID 24019521]; ETF1 (BioGRID) [PMID 32614325]; FAM241B (IntAct/BioGRID) [PMID 32296183]; FHOD1 (BIND/IntAct/BioGRID/HPRD) [PMID 14667819]; GLP1R (BioGRID) [PMID 28597972]; GOLM1 (BioGRID) [PMID 33961781]; GPR35 (BioGRID) [PMID 33961781]; HIF1A (BioGRID) [PMID 34611473]; HLA-DRB1 (BioGRID) [PMID 33961781]; HNF4A (BIND) [PMID 14988562]; IDH2 (BioGRID) [PMID 32614325]; INSIG2 (IntAct/BioGRID) [PMID 25416956, 32296183]; IRAK1 (IntAct/BioGRID) [PMID 32707033]; JKAMP (BioGRID) [PMID 19269966]; JMJD6 (BioGRID) [PMID 33684176]; KCNK16 (BioGRID) [PMID 33961781]; LEPROTL1 (IntAct/BioGRID) [PMID 32296183]; LMBR1L (BioGRID) [PMID 31073040].
RNF5 interacts with MAVS (BioGRID) [PMID 20483786, 33577621, 35107381]; MPDZ (HPRD) [PMID 10967549]; MS4A1 (IntAct/BioGRID) [PMID 32296183]; NDUFA10 (BioGRID) [PMID 32614325]; OPTN (IntAct) [PMID 32814053]; ORMDL1 (IntAct) [PMID 32296183]; ORMDL3 (IntAct/BioGRID) [PMID 32296183]; P2RY2 (BioGRID) [PMID 33961781]; PEPD (BioGRID) [PMID 32614325]; PGAM5 (BioGRID) [PMID 34735734]; PHGDH (BioGRID) [PMID 32783943]; PLP2 (IntAct/BioGRID) [PMID 32296183]; PLPP6 (IntAct/BioGRID) [PMID 32296183]; PRAF2 (IntAct/BioGRID) [PMID 32296183]; PTGDR2 (BioGRID) [PMID 23798571]; PXN (IntAct/BioGRID/HPRD) [PMID 12861019]; RABAC1 (IntAct/BioGRID) [PMID 32296183]; RBBP4 (BioGRID) [PMID 34518534]; REC8 (BioGRID) [PMID 35107381]; RHBDD1 (IntAct/BioGRID) [PMID 32296183, 33961781]; RNF139 (BioGRID) [PMID 32614325]; RNF185 (IntAct/BioGRID) [PMID 25416956, 32614325, 32738194, 33961781]; RPS27A (DIP) [PMID 17206147, 20152160]; RUSF1 (IntAct/BioGRID) [PMID 32296183]; S100A8 (BioGRID) [PMID 30232010, 32614325].
RNF5 interacts with S100A9 (BioGRID) [PMID 32614325]; SCAP (BioGRID) [PMID 32054686]; SCD (IntAct/BioGRID) [PMID 32296183]; SEC22A (IntAct/BioGRID) [PMID 25416956]; SELENOS (BioGRID) [PMID 29555962]; SLC16A11 (IntAct) [PMID 28666119]; SLC1A1 (IntAct/BioGRID) [PMID 25416956, 32296183]; SLC1A5 (IntAct) [PMID 25759021]; SLC35E3 (IntAct) [PMID 32296183]; SLC38A2 (IntAct) [PMID 25759021]; SLC38A7 (IntAct/BioGRID) [PMID 25416956, 32296183]; SOAT1 (BioGRID) [PMID 32614325]; SRPRB (BioGRID) [PMID 33961781]; ST7L (BioGRID) [PMID 33961781]; STING1 (BioGRID) [PMID 19285439, 35107381, 35281267]; SYVN1 (BioGRID) [PMID 34272738]; TAP2 (BioGRID) [PMID 35961308]; TGFBR1 (BIND/HPRD) [PMID 15761153]; TMBIM6 (BioGRID) [PMID 32614325]; TMED1 (BioGRID) [PMID 32614325]; TMEM120B (IntAct/BioGRID) [PMID 32296183]; TMEM242 (IntAct/BioGRID) [PMID 25416956]; TMEM259 (BioGRID) [PMID 33961781]; TMEM276 (BioGRID) [PMID 33961781]; TMEM33 (BioGRID) [PMID 32614325].
RNF5 interacts with TMUB1 (BioGRID) [PMID 35961308]; TMUB2 (BioGRID) [PMID 32614325]; TNFAIP3 (BioGRID) [PMID 23105109]; TOMM40 (IntAct/BioGRID) [PMID 26496610]; TPST2 (BioGRID) [PMID 33961781]; TUBA1C (IntAct/BioGRID) [PMID 26496610]; TYMS (BioGRID) [PMID 32614325]; UBA52 (DIP) [PMID 17206147, 20152160]; UBB (DIP) [PMID 17206147, 20152160]; UBC (IntAct/DIP/BioGRID) [PMID 12861019, 17206147, 20152160]; UBE2D1 (IntAct/BioGRID) [PMID 19549727, 25416956, 32296183]; UBE2D2 (BIND/IntAct/DIP/BioGRID/HPRD) [PMID 14667819, 19549727, 20152160, 29643511, 32296183, 36074076]; UBE2D3 (BIND/IntAct/BioGRID/HPRD) [PMID 14667819, 19549727, 25416956, 32296183]; UBE2D4 (IntAct/BioGRID) [PMID 19549727, 25416956, 32296183]; UBE2E1 (BIND/IntAct/BioGRID/HPRD) [PMID 14667819, 19549727]; UBE2E2 (IntAct/BioGRID) [PMID 19549727, 25416956, 32296183]; UBE2E3 (BIND/IntAct/BioGRID/HPRD) [PMID 14667819, 15545318, 19549727, 25416956, 31515488, 32296183]; UBE2G2 (BioGRID) [PMID 19269966]; UBE2J1 (IntAct/BioGRID/HPRD) [PMID 16901789, 21594788]; UBE2K (IntAct/BioGRID) [PMID 19549727, 25416956, 32296183, 32814053]; UBE2N (BioGRID) [PMID 19269966]; UBE2U (IntAct/BioGRID) [PMID 19690564]; UBE2V1 (IntAct/BioGRID) [PMID 19549727]; UBE2W (IntAct/BioGRID) [PMID 19549727, 25416956]; UBE2Z (IntAct/BioGRID) [PMID 19549727].
RNF5 interacts with UBTD1 (IntAct/BioGRID) [PMID 32296183]; XRCC3 (IntAct/BioGRID) [PMID 26496610]; YIPF1 (IntAct/BioGRID) [PMID 32296183]; YIPF2 (IntAct/BioGRID) [PMID 25416956, 32296183]; YIPF4 (IntAct/BioGRID) [PMID 32296183]; YOD1 (IntAct) [PMID 32296183]; YWHAH (BioGRID) [PMID 32614325]; ZDHHC24 (IntAct) [PMID 32296183]; ZFTRAF1 (BioGRID) [PMID 33961781].